Relations of Homo sapiens DLK2 in MSigDB transcription factor motif sets, through Pathway Commons

DLK2 has its expression controlled by AR; EGR2; ESRRA; NKX2-1.